Kinase: MAP3K20 (mitogen-activated protein kinase kinase kinase 20)
Species: Homo sapiens
Database: KEA3, PIPs library
Content: binding partners predicted by PIPs

Interacting proteins (7):
SMAD3, SMAD1, SMAD2, F10, TGFB1, CHN2, ACTG1
